# intracellular organelle lumen

Organism: Sus scrofa
Source: Gene Ontology annotations
Aspect: cellular component
Further genes annotated only to more specific terms: 3369
Evidence codes: IEA electronic annotation

An organelle lumen that is part of an intracellular organelle.

Genes annotated directly: located in, IEA (5):
- CTSF (cathepsin F)
- LOC100624032 (arylsulfatase D)
- METTL17 (methyltransferase like 17)
- TRAP1 (TNF receptor associated protein 1)
- TXNDC5 (thioredoxin domain containing 5)

Identifier: GO:0070013
Parent terms: is a organelle lumen; part of intracellular organelle
Child terms with annotated genes: mitochondrial matrix (323); vacuolar lumen (22); endoplasmic reticulum lumen (76); Golgi lumen (9); endosome lumen (6); microbody lumen (20); organelle envelope lumen (81); nuclear lumen (2873); cytoplasmic vesicle lumen (10); endocytic vesicle lumen (1)
